# GO0016491 oxidoreductase activity

Organism: Rattus norvegicus
Source: miEAA, miRWalk GO mature

microRNAs (8):
- rno-let-7a-5p
- rno-let-7d-5p
- rno-let-7e
- rno-let-7e-5p
- rno-miR-25-3p
- rno-miR-494-3p
- rno-miR-7a-5p
- rno-miR-92b-3p
